# basement membrane

Organism: Caenorhabditis elegans
Source: Gene Ontology annotations
Aspect: cellular component
Evidence codes: IBA biological aspect of ancestor; IDA direct assay; IEA electronic annotation; IMP mutant phenotype

A collagen-containing extracellular matrix consisting of a thin layer of dense material found in various animal tissues interposed between the cells and the adjacent connective tissue. It consists of the basal lamina plus an associated layer of reticulin fibers.

Genes annotated directly (24):
- cle-1 (Collagen alpha-1(XVIII) chain;Endostatin domain-containing protein;Fibronectin type-III domain-containing protein): located in, IDA PMID:11257122
- tln-1 (FERM domain-containing protein;I/LWEQ domain-containing protein;Talin central domain-containing protein): located in, IDA PMID:28135265
- agr-1 (Agrin): located in, IDA PMID:17710131
- mig-17 (Metalloprotease mig-17): located in, IDA PMID:10864868; IDA PMID:16354716; IMP PMID:17491590; IDA PMID:18637819; 2 more
- lect-2 (Leukocyte cell-derived chemotaxin-2 homolog): located in, IDA PMID:27451901; IEA
- elks-1 (ELKS/RAB6-interacting/CAST family member 2): located in, IDA PMID:15976086
- itx-1 (InTestinal NeureXin-like): is active in, IBA
- lam-2 (Laminin-like protein lam-2): is active in, IBA
- unc-52 (Basement membrane proteoglycan;Basement membrane-specific heparan sulfate proteoglycan core protein;Ig-like domain-containing protein): located in, IDA PMID:10512861; IDA PMID:23283987; IDA PMID:25692704; IDA PMID:8393416; 1 more
- spon-1 (Spondin-1): located in, IDA PMID:18614580
- lam-1 (Laminin subunit beta-1): located in, IDA PMID:16376872; IEA
- pat-3 (Integrin beta pat-3): located in, IDA PMID:28135265
- let-2 (Collagen alpha-2(IV) chain): located in, IDA (adjacent to gonad) PMID:19104038; IDA PMID:9166416; IEA
- mig-6 (Papilin): located in, IDA PMID:19297413; IEA
- ost-1 (Kazal-like domain-containing protein;SPARC): located in, IDA PMID:9822581; IEA
- lam-3 (Laminin subunit alpha lam-3): located in, IDA PMID:12783803; IEA
- epi-1 (Laminin-like protein epi-1): is active in, IBA | located in, IDA PMID:12783803; IEA
- pxn-2 (Peroxidasin homolog pxn-2): located in, IDA PMID:20876652; IDA PMID:25475546; IEA
- pxn-1 (Peroxidasin homolog pxn-1): located in, IDA PMID:25475546; IEA
- cdh-3 (Cadherin-3): located in, IDA PMID:15960981
- nid-1 (Nidogen): located in, IDA PMID:10753123; IMP (adjacent to gonad) PMID:19104038; IEA
- T19D12.6 (Laminin G domain-containing protein): is active in, IBA
- unc-6 (Netrin unc-6): is active in, IBA | located in, IDA PMID:19098902; IEA
- emb-9 (Collagen alpha-1(IV) chain): located in, IDA PMID:21795395; IDA PMID:9166416; IEA

Genes annotated directly: located in, IEA (5):
fbl-1, gon-1, mig-18, hse-5, VC5.2

Further genes annotated to more specific terms (1):
col-135

Identifier: GO:0005604
Parent terms: is a extracellular matrix
Child terms with annotated genes: solid phase of basement membrane (5)
